Set: Intracortical Osteosarcoma
Species: Homo sapiens
Database: Harmonizome dataset DisGeNET Gene-Disease Associations
Link: https://www.disgenet.org/browser/0/1/0/C1266166
Set type: disease
Association: gene-disease associations curated from genetic association studies
Measurement: genetic association by data aggregation from genome-wide association and other genetic association studies

Genes (13):
- MDM2 (MDM2 proto-oncogene)
- IGF1 (insulin like growth factor 1)
- MAPK3 (mitogen-activated protein kinase 3)
- STAT3 (signal transducer and activator of transcription 3)
- ERBB2 (erb-b2 receptor tyrosine kinase 2)
- TP53 (tumor protein p53)
- RFC1 (replication factor C subunit 1)
- COL18A1 (collagen type XVIII alpha 1 chain)
- SLC19A1 (solute carrier family 19 member 1)
- CDKN2A (cyclin dependent kinase inhibitor 2A)
- AIRE (autoimmune regulator)
- CDK4 (cyclin dependent kinase 4)
- IMP3 (IMP U3 small nucleolar ribonucleoprotein 3)
